Organism: Homo sapiens
Source: Enrichr library Virus-Host PPI P-HIPSTer 2020
Set type: human proteins that interact, or are predicted to interact, with a virus or viral protein
Resource: http://phipster.org/

Genes (57):
- A1CF (APOBEC1 complementation factor)
- ADAR (adenosine deaminase RNA specific)
- APLP1 (amyloid beta precursor like protein 1)
- APP (amyloid beta precursor protein)
- ARF6 (ARF GTPase 6)
- ATM (ATM serine/threonine kinase)
- B2M (beta-2-microglobulin)
- BAG3 (BAG cochaperone 3)
- BRCA1 (BRCA1 DNA repair associated)
- CD8A (CD8 subunit alpha)
- CDK2 (cyclin dependent kinase 2)
- CSNK2A1 (casein kinase 2 alpha 1)
- CUL1 (cullin 1)
- CUL3 (cullin 3)
- DHX9 (DExH-box helicase 9)
- DTX3 (deltex E3 ubiquitin ligase 3)
- EGFR (epidermal growth factor receptor)
- ELAVL1 (ELAV like RNA binding protein 1)
- ENO1 (enolase 1)
- EP300 (EP300 lysine acetyltransferase)
- EZR (ezrin)
- FN1 (fibronectin 1)
- GRB2 (growth factor receptor bound protein 2)
- H2AC11 (H2A clustered histone 11)
- H2AC18 (H2A clustered histone 18)
- H2AC20 (H2A clustered histone 20)
- H2AC4 (H2A clustered histone 4)
- H2AC7 (H2A clustered histone 7)
- H2AX (H2A.X variant histone)
- ILF3 (interleukin enhancer binding factor 3)
- MRPL44 (mitochondrial ribosomal protein L44)
- NPM1 (nucleophosmin 1)
- NUMA1 (nuclear mitotic apparatus protein 1)
- PFAS (phosphoribosylformylglycinamidine synthase)
- PRKRA (protein activator of interferon induced protein kinase EIF2AK2)
- RAD23B (RAD23 nucleotide excision repair protein B)
- RNPS1 (RNA binding protein with serine rich domain 1)
- SP1 (Sp1 transcription factor)
- SQSTM1 (sequestosome 1)
- SRC (SRC proto-oncogene, non-receptor tyrosine kinase)
- SRF (serum response factor)
- SRPK2 (SRSF protein kinase 2)
- STAT1 (signal transducer and activator of transcription 1)
- STAT3 (signal transducer and activator of transcription 3)
- STAU1 (staufen double-stranded RNA binding protein 1)
- STAU2 (staufen double-stranded RNA binding protein 2)
- SUMO1 (small ubiquitin like modifier 1)
- SUMO2 (small ubiquitin like modifier 2)
- TARS1 (threonyl-tRNA synthetase 1)
- TP53 (tumor protein p53)
- TRAF6 (TNF receptor associated factor 6)
- TRIM28 (tripartite motif containing 28)
- UBC (ubiquitin C)
- UBD (ubiquitin like modifier D)
- VCAM1 (vascular cell adhesion molecule 1)
- YWHAQ (tyrosine 3-monooxygenase/tryptophan 5-monooxygenase activation protein theta)
- YY1 (YY1 transcription factor)

Gene list: Vaccinia virus double-strand RNA-binding protein (gene: E3L)
